Organism: Xenopus tropicalis
Source: Alliance of Genome Resources disease annotations
Evidence codes: IEA electronic annotation

Associated genes (1):
- ahi1 (Abelson helper integration site 1): implicated via orthology, IEA based on AHI1 (Hsa), Ahi1 (Mmu)

Disease: Joubert syndrome 3
A Joubert syndrome that has material basis in homozygous mutation in the AHI1 gene on chromosome 6q23.3.
Identifier: DOID:0110998
Synonyms: AHI1-RELATED CONDITION; JBTS3
Parent terms: is a Joubert syndrome; is a ocular motility disease; is a Muscle Hypotonia
